Cell type: Stem cell, Kidney
Species: Mus musculus
Database: CellMarker 2.0
Cell Ontology: CL:0000034
Papers: Lgr5(+ve) stem/progenitor cells contribute to nephron formation during kidney development. Cell reports 2012 (PMID 22999937) | Structure-Dependent Biodistribution of Liposomal Spherical Nucleic Acids. ACS nano 2020 (PMID 31951368)
Tissue: Kidney
Condition: normal

Marker genes (2):
- Lgr5 (leucine rich repeat containing G protein coupled receptor 5): experiment (PMID 22999937)
- Cd34 (CD34 antigen): review (PMID 31951368)
